# ADP transmembrane transporter activity

Organism: Sus scrofa
Source: Gene Ontology annotations
Aspect: molecular function
Evidence codes: IBA biological aspect of ancestor; IEA electronic annotation

Enables the transfer of ADP, adenosine diphosphate, from one side of a membrane to the other.

Genes annotated directly (4):
- SLC17A9 (solute carrier family 17 member 9): enables, IEA
- SLC25A17 (solute carrier family 25 member 17): enables, IBA
- SLC25A41 (solute carrier family 25 member 41): enables, IEA
- SLC25A42 (solute carrier family 25 member 42): enables, IEA

Further genes annotated to more specific terms (7):
- SLC35B1 (solute carrier family 35 member B1)
- SLC25A5 (solute carrier family 25 member 5)
- SLC25A4 (solute carrier family 25 member 4)
- SLC25A31 (solute carrier family 25 member 31)
- SLC25A6 (solute carrier family 25 member 6)
- SLC25A23 (solute carrier family 25 member 23)
- SLC25A24 (solute carrier family 25 member 24)

Identifier: GO:0015217
Parent terms: is a adenine nucleotide transmembrane transporter activity; is a purine ribonucleotide transmembrane transporter activity
Child terms with annotated genes: ATP:ADP antiporter activity (5); ADP:phosphate antiporter activity (3)
